Disease: Pierpont syndrome
Species: Xenopus laevis
Database: Alliance of Genome Resources disease annotations
Description: An autosomal dominant intellectual developmental disorder that is characterized by distinctive facial characteristics, especially when smiling, plantar fat pads, and other limb anomalies and that has material basis in heterozygous mutation in the TBL1XR1 gene on chromosome 3q26.
Identifier: DOID:0081362
Synonyms: Plantar lipomatosis-facial dysmorphism-developmental delay syndrome; Plantar lipomatosis, unusual facies, and developmental delay; Plantar lipomatosis-unusual facies-developmental delay syndrome; PRPTS
Parent terms: is a autosomal dominant intellectual developmental disorder; is a syndrome; is a lipomatosis; is a Facies; is a Developmental Disabilities
Evidence codes: IEA electronic annotation

Associated genes (2):
- tbl1xr1.L (transducin (beta)-like 1 X-linked receptor 1 L homeolog): implicated via orthology, IEA based on TBL1XR1 (Hsa)
- tbl1xr1.S (transducin (beta)-like 1 X-linked receptor 1 S homeolog): implicated via orthology, IEA based on TBL1XR1 (Hsa)
